GO term: cytogamy
Species: Candida albicans SC5314
Database: Gene Ontology annotations
Description: A reproductive process in a single-celled organism in which the cytoplasm of two mating cells fuse, resulting in the formation of a single cell containing the combined cellular contents.
Identifier: GO:0000755
Parent terms: is a reproductive process in single-celled organism; is a cell-cell fusion; part of conjugation with cellular fusion
Child terms with annotated genes: mating projection actin fusion focus assembly (3); protein transport to mating projection actin fusion focus (1)
Aspect: biological process
Evidence codes: IEA electronic annotation

Genes annotated directly (1):
- PFY1 (profilin): acts upstream of or within, IEA

Further genes annotated to more specific terms (4):
CAALFM_CR01180WA, MYO2, CAALFM_C401950WA, SLM2
